Relations of Homo sapiens ARHGAP26 in curated interaction databases, through Pathway Commons

ARHGAP26 interacts with ACADS (BioGRID) [PMID 26344197]; ACTL6A (IntAct/BioGRID) [PMID 32203420]; ANKS1B (BioGRID) [PMID 33961781]; ARHGAP10 (IntAct/BioGRID) [PMID 27173435, 28514442, 33961781]; ARHGAP42 (IntAct/BioGRID) [PMID 28514442, 33961781]; C1orf35 (IntAct/BioGRID) [PMID 32203420]; C2CD2 (IntAct/BioGRID) [PMID 26186194, 28514442, 33961781]; CA2 (IntAct/BioGRID) [PMID 32203420]; CBS (BioGRID) [PMID 32203420]; CDC42 (BioGRID) [PMID 11432776]; CDC42EP2 (IntAct/BioGRID) [PMID 21516116, 25416956, 26871637]; COLEC12 (BioGRID) [PMID 33961781]; CPSF4 (IntAct/BioGRID) [PMID 32203420]; CSNK1D (IntAct/BioGRID) [PMID 32203420]; CSNK1E (IntAct/BioGRID) [PMID 32203420]; CTR9 (IntAct/BioGRID) [PMID 27173435]; ELOA (IntAct/BioGRID) [PMID 27173435]; EMG1 (IntAct/BioGRID) [PMID 32203420]; ENPP7 (BioGRID) [PMID 33961781]; FIP1L1 (BioGRID) [PMID 32203420]; INSR (HPRD) [PMID 7836419]; JPH1 (IntAct/BioGRID) [PMID 28514442, 32203420, 33961781]; LSM4 (IntAct/BioGRID) [PMID 32203420]; MAPRE2 (IntAct/BioGRID) [PMID 32203420]; MCTS1 (IntAct/BioGRID) [PMID 32203420].
ARHGAP26 interacts with MICAL1 (IntAct/BioGRID) [PMID 28514442, 33961781]; MRPL14 (IntAct/BioGRID) [PMID 32203420]; MYO16 (IntAct/BioGRID) [PMID 21946561]; NHLRC2 (BioGRID) [PMID 31594818]; NHSL3 (BioGRID) [PMID 33961781]; NR3C1 (BioGRID) [PMID 31182584]; NRXN1 (IntAct/BioGRID) [PMID 27173435]; NUDT21 (IntAct/BioGRID) [PMID 32203420]; NYAP1 (BioGRID) [PMID 21946561]; NYAP2 (BioGRID) [PMID 21946561]; OPHN1 (IntAct/BioGRID) [PMID 28514442, 33961781]; PDS5A (BioGRID) [PMID 31010829]; PKN1 (HPRD) [PMID 11432776]; PKN3 (IntAct/BioGRID/HPRD) [PMID 11432776, 32203420, 32707033]; PLG (IntAct/BioGRID) [PMID 32203420]; PSPC1 (IntAct/BioGRID) [PMID 32203420]; PTEN (BioGRID) [PMID 15717329]; PTK2 (BioGRID/HPRD) [PMID 8649427]; PTPN12 (BioGRID) [PMID 28675297]; PYCR1 (IntAct/BioGRID) [PMID 32203420]; QPCTL (IntAct/BioGRID) [PMID 32203420]; RAB11FIP5 (IntAct/BioGRID) [PMID 28514442, 33961781]; RBM25 (IntAct/BioGRID) [PMID 32203420]; REPS1 (BioGRID) [PMID 32203420]; RHOA (BioGRID) [PMID 11432776, 32203420].
ARHGAP26 interacts with SF3B6 (IntAct/BioGRID) [PMID 32203420]; SMURF1 (BioGRID) [PMID 31004081]; SOX2 (BioGRID) [PMID 34732716]; SRPK1 (IntAct/BioGRID) [PMID 23602568]; TACO1 (IntAct/BioGRID) [PMID 32203420]; THOC6 (IntAct/BioGRID) [PMID 32203420]; THOC7 (IntAct/BioGRID) [PMID 32203420]; TOP3B (BioGRID) [PMID 35748872]; TOX4 (IntAct/BioGRID) [PMID 32203420]; TULP1 (IntAct/BioGRID) [PMID 27173435]; VIRMA (BioGRID) [PMID 29507755]; YY1 (IntAct/BioGRID) [PMID 32203420].